# ZNF664 (zinc finger protein 664)

Organism: Homo sapiens
Source: ChEA3 tissue library, circulatory
Content: genes co-expressed with the factor in samples of this tissue

Co-expressed genes (300):
MSL1, ELK3, SEPTIN2, USP48, CTCF, GASK1B, MAML1, ZNF711, CCDC121, ANP32A, IPO8, ZBED3, HNRNPA1, ASH2L, ALDH1A2, NR2F2, MANSC1, FLI1, GTF2I, FRG1BP, HNRNPA3, TMEM123, ARHGAP17, USP51, FAM78A,
MTUS1, CTTNBP2NL, NAP1L1, LDLRAD3, CTDSP2, CASC3, USP44, WWTR1, ST6GAL1, CCNJ, EXOC6, EIF4G2, PBX2, RAB14, ZBTB26, HOXA9, CYYR1, YTHDC2, HNRNPUL1, SERBP1, VEZF1, ST13, SH3D19, SHE, MED1,
SOX13, NUCKS1, RDX, NUDT21, HIP1, UBE2R2, MYRIP, SMARCC2, VGLL4, ERG, PDIK1L, SMARCE1, RPL5, IPO9, PRCP, WASL, PIK3C2B, ANKHD1-EIF4EBP3, ZNF608, CTNND1, PROSER1, PAK2, ILF3, PRICKLE1, PPP1CC,
RALB, NHSL2, ZNF318, WASF2, KHDRBS1, HNRNPD, TCF12, LTA4H, FGD5, SPTLC2, CCAR1, APP, SKAP2, XPO7, DACH1, EIF4BP7, PSMC1P1, CSDE1, NID1, HDAC2, TLE1P1, KIF2A, EMCN, CEP68, GIMAP8,
HNRNPK, FXR1, CALCRL, SWAP70, EIF3E, BAZ2A, BLMH, WDR82, PHACTR4, VWFP1, UBXN4, KPNA3, KDM2A, CAVIN2, C17orf58, GABPA, YLPM1, MTMR10, TRIM44, NUDT16, SMARCC1, PRKACB, FOXO1, RBMX, TGM2,
RHOJ, RP11-512M8.5, CLCN3, TSHZ1, JCAD, CNOT6, AP3M1, LATS2, TUBGCP3, MYEF2, EFEMP1, RFK, TPD52, LDB2, ACE, CFI, GOLGA8S, LRRC4, FBXL7, TSPAN18, STARD8, KCTD12, EIF3FP3, LARP1, ZCCHC14,
DCAF12L1, RALGAPA2, DCLRE1A, HHEX, UBN1, MMRN1, RBBP4, CGNL1, PCBP2, DCAF7, BRD3, PUM2, HMG20A, RGS5, SNCA, CAMSAP2, JADE3, ERAP1, PSIP1, NKAIN2, PRXL2A, DNAJB4, GMCL1, ZNF30, MAML3,
PLAGL2, GIMAP4, SRPK2, PDE4DIPP4, SMC3, ADAMTS7P1, UBP1, IPO7, PPP2R2A, ZNF146, MARCKSL1, CPSF7, F2R, AMPH, LBR, RCOR1, RPRD2, TMCC3, DAPK1, CTBP2, RFX7, STX16, SEPTIN10, HMGB1, TP53INP1,
PTPRA, MYO6, GGT5, SELENON, CD109, BEND7, ZNF618, CLEC14A, NPR1, PNMA1, PABPC1, DDX5, ZNF521, MEX3A, BRCC3, FAM111A, SP1, CS, FNBP1L, RGS7BP, RAD21, SOX18, GLYR1, ZNF137P, STOM,
GMPR, SOX7, EPAS1, L3MBTL3, RP11-386I14.2, NXN, AL365181.1, MDK, KIF5B, CBX1, MARCHF8, PABIR2, COL23A1, YWHAE, AC254944.1, RAB15, EIF3A, LSM14A, TOP1, INO80B-WBP1, RPL6, RBBP9, API5, RPS6KA3, HOXA7,
R3HDM1, MARF1, GDF3, WASF1, NONO, FCHSD2, TFCP2, NOS3, HOXD8, DMTN, GNAQ, STAU1, LPCAT2, SH3GLB1, MTA3, SPIN4, C1orf115, BTBD7, RFLNB, NAA40, B4GALT5, GIMAP1, SLC30A3, RP11-79L9.2, CMIP,
ELMOD1, GATA3, AQP1, RP11-815J4.7, BMPR2, HNRNPA1P12, GCNT1, TACC1, EIF3CL, TIA1, MON1B, ENTPD1, GCOM1, PHF14, BMP4, PCDHGB7, RPSAP53, ATF7, BAZ1B, ZCCHC3, CAV1, MAPRE2, HAPLN3, KLHL4, ZFP91
